Gene set: PMC4787035-12885 2016 2235 MOESM4 ESM.xlsx-Supplementary Table 1B-Table S２ Results Of The Network Analyses Using Protein Profiles Of CAPZB-regulated Proteins In The ESX Cells ELF3
Species: Homo sapiens
Database: Enrichr library Rummagene transcription factors
Study: PMC4787035
Set type: gene sets mined from supplementary tables of open-access papers
Resource: https://rummagene.com/

Genes (26):
IRF9, HDAC1, PTTG3P, NUPR1, SIN3A, BARX2, SMARCD3, DEK, CTNNB1, SATB1, PTTG1, KLF1, TBX21, TP53, TFAP4, STAT2, KHDRBS1, SMARCA2, KDM5B, TWIST2, PTTG2, WWTR1, SMARCB1, YAP1, SMARCA4,
TBXT
